atrioventricular valve development
Gallus gallus, Gene Ontology annotations

The progression of the atrioventricular valve over time, from its formation to the mature structure.

Identifier: GO:0003171
Synonyms: AV valve development
Parent terms: is a heart valve development
Child terms with annotated genes: mitral valve development (11); tricuspid valve development (5); atrioventricular valve morphogenesis (15)
Aspect: biological process
Evidence codes: IEA electronic annotation

Genes annotated directly (2):
- BMPR1A (bone morphogenetic protein receptor type 1A): involved in, IEA
- TBX20 (T-box 20): involved in, IEA

Further genes annotated to more specific terms (15):
- A0A8V0XY91
- ADAMTS19 (ADAM metallopeptidase with thrombospondin type 1 motif, 19)
- ATVR1 (serine/threonine-protein kinase receptor)
- BMPR2 (bone morphogenetic protein receptor type 2)
- DCHS1 (dachsous cadherin-related 1)
- GATA4 (GATA binding protein 4)
- GJA5 (gap junction protein alpha 5)
- HEYL (hes related family bHLH transcription factor with YRPW motif like)
- NOTCH1 (notch 1)
- OLFM1 (olfactomedin 1)
- SLIT3 (slit guidance ligand 3)
- SMAD6 (SMAD family member 6)
- TGFB2 (transforming growth factor beta 2)
- TWIST1 (twist family bHLH transcription factor 1)
- ZFPM1 (zinc finger protein, FOG family member 1)
